# Vitiligo

Organism: Homo sapiens
Source: DisGeNET, curated associations
Class: Disease or Syndrome

Associated genes (17):
- CASP7 (caspase 7): score 0.40; CTD; 1 papers
- TNF (tumor necrosis factor): score 0.40; CTD; 1 papers
- FOXP1 (forkhead box P1): score 0.40; CTD; 1 papers
- BACH2 (BACH transcriptional regulator 2): score 0.40; CTD; 1 papers
- IKZF4 (IKAROS family zinc finger 4): score 0.40; CTD; 1 papers
- NFE2L2 (NFE2 like bZIP transcription factor 2): score 0.39; CTD; 1 papers
- MC1R (melanocortin 1 receptor): score 0.35; CTD; 1 papers
- CCR6 (C-C motif chemokine receptor 6): score 0.31; CTD; 1 papers
- IL1A (interleukin 1 alpha): score 0.31; CTD; 1 papers
- CD80 (CD80 molecule): score 0.30; CTD; 1 papers
- CD44 (CD44 molecule (IN blood group)): score 0.30; CTD; 1 papers
- PIK3R1 (phosphoinositide-3-kinase regulatory subunit 1): score 0.30; CTD; 1 papers
- SLA (Src like adaptor): score 0.30; CTD; 1 papers
- SH2B3 (SH2B adaptor protein 3): score 0.30; CTD; 1 papers
- TOB2 (transducer of ERBB2, 2): score 0.30; CTD; 1 papers
- IFIH1 (interferon induced with helicase C domain 1): score 0.30; CTD; 1 papers
- CLNK (cytokine dependent hematopoietic cell linker): score 0.30; CTD; 1 papers

UMLS: C0042900
